# Sinusitis

Organism: Homo sapiens
Source: DisGeNET, all sources
Class: Disease or Syndrome

Score 0.3 or more (7):
CFTR, AZGP1, IL13, MET, PIP, PPP1R9B, RSPH4A

Score 0.1 to 0.3 (47):
ADA, ATM, BLM, BTK, RUNX2, CD79A, CD79B, CTLA4, CYBA, CYBB, DNMT3B, FMR1, HLA-DPA1, HLA-DPB1, IRF8, CFI, IGHM, IGLL1, IKBKB, IL2RG, MGP, CIITA, NBN, NCF2, NCF4,
PNP, PIK3R1, PRTN3, PSMB4, PSMB9, RFX5, RFXAP, TCF3, WAS, WIPF1, CXCR4, RFXANK, PTPN22, DNAI1, BLNK, NME8, CCDC40, LRRC8A, CYBC1, DNAAF1, DNAAF3, NCF1

Score below 0.1, mostly text-mined (43):
- HIF1A (hypoxia inducible factor 1 subunit alpha)
- IL5 (interleukin 5)
- IL6 (interleukin 6)
- MUC5AC (mucin 5AC, oligomeric mucus/gel-forming)
- CCL5 (C-C motif chemokine ligand 5)
- AAVS1 (adeno-associated virus integration site 1)
- ACR (acrosin)
- CD40 (CD40 molecule)
- CLU (clusterin)
- CSF2 (colony stimulating factor 2)
- IL1A (interleukin 1 alpha)
- IL1B (interleukin 1 beta)
- CXCL8 (C-X-C motif chemokine ligand 8)
- IL17A (interleukin 17A)
- LTC4S (leukotriene C4 synthase)
- NFKB1 (nuclear factor kappa B subunit 1)
- SERPINE1 (serpin family E member 1)
- PTGDS (prostaglandin D2 synthase)
- RAG2 (recombination activating 2)
- RELA (RELA proto-oncogene, NF-kB subunit)
- CCL7 (C-C motif chemokine ligand 7)
- CCL11 (C-C motif chemokine ligand 11)
- SLC5A5 (solute carrier family 5 member 5)
- SYT1 (synaptotagmin 1)
- TNF (tumor necrosis factor)
- VEGFA (vascular endothelial growth factor A)
- ST8SIA4 (ST8 alpha-N-acetyl-neuraminide alpha-2,8-sialyltransferase 4)
- EPX (eosinophil peroxidase)
- ARHGEF7 (Rho guanine nucleotide exchange factor 7)
- SLC9A6 (solute carrier family 9 member A6)
- PDPN (podoplanin)
- POSTN (periostin)
- DICER1 (dicer 1, ribonuclease III)
- IL22 (interleukin 22)
- ASCC1 (activating signal cointegrator 1 complex subunit 1)
- SMOX (spermine oxidase)
- GORASP1 (golgi reassembly stacking protein 1)
- WNK1 (WNK lysine deficient protein kinase 1)
- IL33 (interleukin 33)
- AP5B1 (adaptor related protein complex 5 subunit beta 1)
- CLEC4D (C-type lectin domain family 4 member D)
- MUC5B (mucin 5B, oligomeric mucus/gel-forming)
- H3P40 (H3 histone pseudogene 40)

UMLS: C0037199
